# Bunitrolol

Organism: Homo sapiens
Source: DSigDB
Evidence: ChEMBL activity

Targets (2):
- ADRB1 (adrenoceptor beta 1)
- ADRB2 (adrenoceptor beta 2)
